transport vesicle membrane
Homo sapiens, miEAA, miRPathDB GO Cellular component mature

microRNAs (10):
hsa-miR-152-3p, hsa-miR-1184, hsa-miR-324-3p, hsa-miR-487a-3p, hsa-miR-6759-5p, hsa-miR-3154, hsa-miR-6796-5p, hsa-miR-3677-3p, hsa-miR-148a-3p, hsa-miR-30a-5p
